Organism: Homo sapiens
Source: Enrichr library Rare Diseases AutoRIF ARCHS4 Predictions
Set type: genes associated with a disease
Resource: https://amp.pharm.mssm.edu/geneshot/

Genes (200):
DHX37, NOB1, EBNA1BP2, C1QBP, H2AX, FBL, MRPL4, ZMYND19, RPL36A, RPS7, POLR2E, ADRM1, PRELID1, IMPG1, RPL35, NPM3, SRM, MRTO4, RPLP2, PPM1G, POLR2L, UBE2S, HSD17B10, STIP1, GADD45GIP1,
NELFB, CDC25A, CDC20, NAA10, IRAK1, RPS18, U2AF2, RPS11, SLC1A5, INCENP, REXO4, RPL36, COX8A, RPS2, MRPS24, TUFM, MYBBP1A, COA4, PKMYT1, NOC2L, RPL27, AP2S1, CCDC124, GPATCH4, ANP32B,
MRPL21, ATP5MC1, MRPS34, TIMM13, SSRP1, PDAP1, KHSRP, RPL12, EIF3K, CAD, IPO4, PES1, MYBL2, LSM4, THOP1, RUVBL2, E2F1, RPS17, PPIA, RPS15, RPL7A, EIF3B, EIF3G, RPS5, UBA52,
NME1, RPSA, PPP1R14B, MRPL12, HNRNPAB, PRPF19, RPS23, RPL18, MCM7, MCM2, CCT3, DDX54, SSNA1, PRMT1, RCC2, DCTPP1, MDH2, GNAT1, SNRPA, RPS9, CYC1, PRDX1, TRIM28, COX4I1, MRPL20,
RPLP0, TRAP1, RRP9, CCT7, MRPL28, CDCA5, POLD1, APRT, YBX1, MRPL37, MCM4, NDUFS5, TRIP6, MRPS2, RPS2P5, ERH, NDUFS6, TK1, NHP2, AURKAIP1, RPS20, ADISSP, MIF, IMPDH2, RANGAP1,
SPINDOC, VARS1, DAZAP1, SNRPD3, PPAN, KIFC1, STOML2, TOMM40, SNRPB, PRPS1, TOMM6, LRRC59, RPL14, UQCRH, PSMB2, ATP5MC2, RPL8, ALYREF, PARP1, ATAD3A, KARS1, CDC45, WDR77, ISOC2, HDGF,
NCAPG2, LONP1, PYCR1, NUDC, ATP5MF, RPL29, HNRNPF, PSMD8, TYMS, RPL22, TOMM22, PHB1, PHB2, POLD2, UBE2M, RPS10, WDR5, RANBP1, ZNF598, PA2G4, EDF1, BANF1, PGAM1, SHMT2, SNRPC,
MZT2B, NME2, RPL10A, TCOF1, RPL26, AK2, EIF3I, EIF5A, CHCHD2, DHFR, CDT1, LMNB2, TRMT112, CCT4, BTF3, FEN1, MCM5, CCDC86, SNRPD2, MRPL11, RPS28, AHCY, PTBP1, RRS1, STRA13

Gene list: Infantile-onset ascending hereditary spastic paralysis
